Set: iris
Species: Danio rerio
Database: FishEnrichr library Phenotype GeneRIF
Set type: genes linked to the term through PubMed papers that mention both

Genes (9):
- fgf19 (fibroblast growth factor 19)
- foxc1a (forkhead box C1a)
- foxc1b (forkhead box C1b)
- nr2e1 (nuclear receptor subfamily 2, group E, member 1)
- nr2e3 (nuclear receptor subfamily 2, group E, member 3)
- p2rx4a (purinergic receptor P2X, ligand-gated ion channel, 4a)
- pax6b (paired box 6b)
- pitx2 (paired-like homeodomain 2)
- scinla (scinderin like a)
